PDE7A
Homo sapiens, miEAA, NPInter mature

microRNAs (151):
hsa-miR-155-3p, hsa-miR-30a-3p, hsa-miR-548a-3p, hsa-miR-16-2-3p, hsa-miR-580-3p, hsa-miR-148a-3p, hsa-miR-647, hsa-miR-212-3p, hsa-miR-544a, hsa-miR-1264, hsa-miR-1287-5p, hsa-miR-431-3p, hsa-miR-27b-3p, hsa-miR-219a-1-3p, hsa-miR-7-2-3p, hsa-miR-30c-1-3p, hsa-miR-106a-3p, hsa-miR-890, hsa-miR-194-5p, hsa-miR-3065-3p, hsa-miR-543, hsa-miR-30d-3p, hsa-miR-584-5p, hsa-miR-33b-3p, hsa-miR-511-5p,
hsa-miR-4307, hsa-miR-1229-3p, hsa-miR-548d-3p, hsa-miR-519b-3p, hsa-miR-637, hsa-miR-4317, hsa-miR-759, hsa-miR-365a-3p, hsa-miR-526a-5p, hsa-miR-548e-3p, hsa-miR-3129-5p, hsa-miR-365b-3p, hsa-miR-302d-3p, hsa-miR-449a, hsa-miR-520c-3p, hsa-miR-657, hsa-miR-1537-3p, hsa-miR-30b-3p, hsa-miR-655-3p, hsa-miR-7-1-3p, hsa-miR-1260a, hsa-miR-196a-3p, hsa-miR-140-3p, hsa-miR-144-3p, hsa-miR-449c-3p,
hsa-miR-553, hsa-miR-369-3p, hsa-miR-520d-3p, hsa-miR-195-3p, hsa-miR-3153, hsa-miR-548o-3p, hsa-miR-138-2-3p, hsa-miR-1260b, hsa-miR-523-3p, hsa-miR-139-3p, hsa-miR-708-3p, hsa-miR-518e-3p, hsa-miR-335-3p, hsa-miR-449b-3p, hsa-miR-612, hsa-miR-542-3p, hsa-miR-600, hsa-miR-1197, hsa-miR-433-3p, hsa-miR-34b-3p, hsa-miR-23a-3p, hsa-miR-3197, hsa-miR-28-3p, hsa-miR-522-3p, hsa-miR-629-3p,
hsa-miR-374c-5p, hsa-miR-22-3p, hsa-miR-509-3-5p, hsa-miR-23c, hsa-miR-1306-3p, hsa-miR-212-5p, hsa-miR-32-3p, hsa-miR-924, hsa-miR-532-3p, hsa-miR-513a-3p, hsa-miR-33a-3p, hsa-miR-624-3p, hsa-miR-519a-3p, hsa-miR-15b-3p, hsa-miR-589-3p, hsa-miR-509-3p, hsa-miR-5688, hsa-miR-3163, hsa-miR-302b-3p, hsa-miR-622, hsa-miR-4328, hsa-miR-135b-3p, hsa-miR-665, hsa-miR-132-3p, hsa-miR-545-3p,
hsa-miR-105-3p, hsa-miR-27a-3p, hsa-miR-34c-3p, hsa-miR-520a-3p, hsa-miR-485-3p, hsa-miR-524-3p, hsa-miR-4274, hsa-miR-548x-3p, hsa-miR-6835-3p, hsa-miR-302f, hsa-miR-518d-3p, hsa-miR-135a-5p, hsa-miR-519c-3p, hsa-miR-4275, hsa-miR-548f-3p, hsa-miR-1827, hsa-miR-607, hsa-miR-30e-3p, hsa-miR-609, hsa-miR-1267, hsa-miR-34a-3p, hsa-miR-3160-3p, hsa-miR-150-3p, hsa-miR-802, hsa-miR-217-5p,
hsa-miR-137-3p, hsa-miR-367-3p, hsa-miR-199a-3p, hsa-miR-4330, hsa-miR-1323, hsa-miR-23b-3p, hsa-miR-186-3p, hsa-miR-582-3p, hsa-miR-432-3p, hsa-miR-2116-3p, hsa-miR-650, hsa-miR-548b-3p, hsa-miR-205-3p, hsa-miR-495-3p, hsa-miR-136-3p, hsa-miR-570-3p, hsa-miR-101-3p, hsa-miR-199b-3p, hsa-miR-6884-5p, hsa-miR-548g-3p, hsa-miR-1285-3p, hsa-miR-2117, hsa-miR-518f-3p, hsa-miR-571, hsa-miR-130a-3p,
hsa-miR-218-1-3p
